TyrR iModulon
Escherichia coli K-12 MG1655, iModulonDB, dataset precise815

Regulator: TyrR
Category: Amino Acid Metabolism
Overlap with the known regulon: precision 70%, recall 64%
Method: independent component analysis of an RNA expression compendium
Expression variance explained: 0.14%

Member genes:
- aroP (b0112): aromatic amino acid:H(+) symporter AroP [Intracellular trafficking, secretion, and vesicular transport]
- aroL (b0388): shikimate kinase 2 [Nucleotide transport and metabolism]
- yaiA (b0389): protein YaiA [Function unknown]
- trpD (b1263): anthranilate synthase subunit TrpD [Nucleotide transport and metabolism]
- trpE (b1264): anthranilate synthase subunit TrpE [Amino acid transport and metabolism]
- tyrP (b1907): tyrosine:H(+) symporter [Amino acid transport and metabolism]
- tyrA (b2600): fused chorismate mutase/prephenate dehydrogenase [Amino acid transport and metabolism]
- aroF (b2601): 3-deoxy-7-phosphoheptulonate synthase, Tyr-sensitive [Amino acid transport and metabolism]
- yfiL (b2602): DUF2799 domain-containing lipoprotein YfiL [Function unknown]
- tyrB (b4054): tyrosine aminotransferase [Amino acid transport and metabolism]
